regulation of arachidonate secretion
Gallus gallus, Gene Ontology annotations

Any process that modulates the rate, frequency, or extent of arachidonic acid secretion, the controlled release of arachidonic acid from a cell or a tissue.

Identifier: GO:0090237
Synonyms: regulation of arachidonic acid secretion
Parent terms: is a regulation of icosanoid secretion
Regulates: regulates arachidonate secretion
Child terms with annotated genes: positive regulation of arachidonate secretion (4)
Aspect: biological process
Evidence codes: ISS sequence or structural similarity

Genes annotated directly (1):
- SYK (spleen associated tyrosine kinase): involved in, ISS

Further genes annotated to more specific terms (4):
AVPR1B, MIF, PLA2G10, PLA2R1
